NNF1
Saccharomyces cerevisiae, YeastEnrichr library PPI Hubs BioGRID 2018

Set type: interaction partners of the named gene

Genes (101):
- SLF1 (Slf1p)
- CDC3 (septin CDC3)
- BBC1 (Bbc1p)
- YLR031W (uncharacterized protein)
- SPC110 (Spc110p)
- SGO1 (Sgo1p)
- CSM1 (Csm1p)
- YPL216W (uncharacterized protein)
- RPT6 (proteasome regulatory particle base subunit RPT6)
- NTR2 (Ntr2p)
- YAP1802 (Yap1802p)
- ISW1 (chromatin-remodeling ATPase ISW1)
- CIK1 (Cik1p)
- SRL2 (Srl2p)
- NHP10 (Nhp10p)
- ATG38 (Atg38p)
- PSH1 (ubiquitin-protein ligase PSH1)
- PAN1 (actin cytoskeleton-regulatory complex protein PAN1)
- BUL2 (ubiquitin-ubiquitin ligase BUL2)
- ULP1 (SUMO protease ULP1)
- KIN3 (serine/threonine protein kinase KIN3)
- DIA4 (putative serine--tRNA ligase DIA4)
- RGA1 (GTPase-activating protein RGA1)
- YGR130C (uncharacterized protein)
- MTW1 (MIND complex subunit MTW1)
- CSE4 (centromeric DNA-binding histone H3-like protein CSE4)
- YKE2 (tubulin-binding prefolding complex subunit YKE2)
- SMC5 (DNA repair ATPase SMC5)
- AME1 (Ame1p)
- CRM1 (exportin CRM1)
- STU2 (Stu2p)
- SMC1 (cohesin subunit SMC1)
- CCR4 (CCR4-NOT core exoribonuclease subunit CCR4)
- CHM7 (phosphatidic acid-binding protein CHM7)
- BIK1 (Bik1p)
- KEL2 (Kel2p)
- SMY1 (Smy1p)
- SET2 (histone methyltransferase SET2)
- CHL4 (Chl4p)
- NSL1 (MIND complex subunit NSL1)
- MPS2 (Mps2p)
- SHE9 (She9p)
- NUM1 (Num1p)
- HOB2 (Hob2p)
- CNM67 (Cnm67p)
- BIR1 (survivin)
- MCM21 (Mcm21p)
- SNF7 (ESCRT-III subunit protein SNF7)
- KAR3 (Kar3p)
- TSC11 (TORC2 complex subunit TSC11)
- NNF1 (MIND complex subunit NNF1)
- OKP1 (Okp1p)
- KXD1 (Kxd1p)
- BDF1 (chromatin-binding protein BDF1)
- KCC4 (serine/threonine protein kinase)
- CEP3 (Cep3p)
- ECM13 (Ecm13p)
- PDE2 (3',5'-cyclic-nucleotide phosphodiesterase PDE2)
- PKH2 (serine/threonine protein kinase PKH2)
- SPC105 (kinetochore-microtubule binding complex subunit SPC105)
- YAP1 (DNA-binding transcription factor YAP1)
- MIF2 (Mif2p)
- MYO2 (myosin 2)
- SPO21 (Spo21p)
- YSW1 (Ysw1p)
- MPS1 (serine/threonine/tyrosine protein kinase MPS1)
- PAM1 (Pam1p)
- RUD3 (Rud3p)
- GIS2 (mRNA-binding translational activator GIS2)
- PGD1 (Pgd1p)
- PKC1 (protein kinase C)
- DSN1 (MIND complex subunit DSN1)
- DYN1 (dynein heavy chain)
- SSA1 (Hsp70 family ATPase SSA1)
- VTS1 (Vts1p)
- CTF19 (Ctf19p)
- NUF2 (kinetochore-associated Ndc80 complex subunit NUF2)
- MFG1 (Mfg1p)
- DHH1 (DExD/H-box ATP-dependent RNA helicase DHH1)
- TIP20 (Tip20p)
- RPT5 (proteasome regulatory particle base subunit RPT5)
- SPP1 (Spp1p)
- ETP1 (Etp1p)
- ARR1 (Arr1p)
- MCM16 (Mcm16p)
- SMC4 (condensin subunit SMC4)
- NUP57 (FG-nucleoporin NUP57)
- NDC80 (kinetochore-associated Ndc80 complex subunit NDC80)
- MET28 (Met28p)
- PTK2 (protein kinase PTK2)
- ZIP1 (Zip1p)
- SPR3 (septin SPR3)
- SPC25 (kinetochore-associated Ndc80 complex subunit SPC25)
- COY1 (CCAAT displacement transcription factor COY1)
- MCM10 (Mcm10p)
- FRT1 (Frt1p)
- PAC1 (Pac1p)
- GTA1 (Gta1p)
- SLK19 (Slk19p)
- HDA2 (Hda2p)
- RAD50 (MRX complex DNA-binding subunit)
